Organism: Xenopus laevis
Source: Alliance of Genome Resources disease annotations
Evidence codes: IEA electronic annotation

Associated genes (1):
- gpnmb.L (glycoprotein nmb L homeolog): implicated via orthology, IEA based on GPNMB (Hsa)

Disease: primary localized cutaneous amyloidosis 3
A primary cutaneous amyloidosis that is characterized by deposits of keratinocyte-derived amyloid in the skin and that has material basis in homozygous or compound heterozygous mutation in the GPNMB gene on chromosome 7p15. Onset occurs before puberty and involves macular or reticulate hyperpigmentation admixed with symmetrically distributed guttate hypopigmented and hyperpigmented lesions.
Identifier: DOID:0080932
Synonyms: ACD; amyloidosis cutis dyschromica; GPNMB-related condition; PLCA3
Parent terms: is a primary cutaneous amyloidosis
